Organism: Caenorhabditis elegans
Source: Alliance of Genome Resources curated wild-type expression

Genes expressed here (2):
- elt-6 (Transcription factor elt-6): (Nematoda Life Stage, in situ reporter) PMID:11532911
- egl-18 (Putative transcription factor egl-18): (Nematoda Life Stage, in situ reporter) PMID:11532911

Structure: ABalpapaaa
embryonic cell
Identifier: WBbt:0006257
Parent terms: is a embryonic cell
